# embryogenic cell line

Organism: Homo sapiens
Source: Harmonizome dataset TISSUES Text-mining Tissue Protein Expression Evidence Scores
Set type: tissue
Association: protein-tissue associations from automated text-mining of biomedical literature
Measurement: association by text-mining

Genes (11):
- PON3 (paraoxonase 3)
- PON2 (paraoxonase 2)
- PGD (phosphogluconate dehydrogenase)
- AGPS (alkylglycerone phosphate synthase)
- DCXR (dicarbonyl and L-xylulose reductase)
- GSTM1 (glutathione S-transferase mu 1)
- PON1 (paraoxonase 1)
- PTGER4 (prostaglandin E receptor 4)
- LGALS4 (galectin 4)
- MUC5B (mucin 5B, oligomeric mucus/gel-forming)
- GUSB (glucuronidase beta)
